Paramedian lobule
Mus musculus (genes given as human orthologs), Harmonizome dataset Allen Brain Atlas Adult Mouse Brain Tissue Gene Expression Profiles

The anterior portion of the posteroinferior lobule of the cerebellum, the posterior portion being the semilunar lobule inferior; the two are continuous with the tuber of the vermis. (Uber Anatomy Ontology, UBERON_0005349)

Set type: tissue
Association: gene-tissue associations by differential expression of gene across tissues
Measurement: gene expression by in situ hybridization

High expression (1458):
HIF3A BRD10 MPZL1 PHF3 ISX CLEC16A WNT3 RAI2 GAL3ST3 GABPB2 RAD9A TKFC STAP2 SON CDT1 CCNT2 HYLS1 CAPN15 ROBO3 THOC2 KRT5 OS9 POP4 PLEKHG6 UBN2
NCKAP5 PPDPF SMARCD2 PCGF2 GPRC5C CCNI OR51B6 CNKSR1 DVL3 GSAP CIZ1 TREML1 PAGR1 DNM3 SLC7A8 PCDHGA8 PCDHGC3 CA4 CDON CNKSR3 GNA13 ADCY10 RNF43 ZMIZ1 GLIPR1L2
ECE1 DOT1L MORC2 PLCB3 TAF1C GPR137C NUMA1 SMC6 PTPRC STK32B SAMD8 FUNDC2 WDR36 NOBOX MLPH MPP7 TBC1D22B CASR ASPH NBR1 PAPSS2 ALOX5AP CELF4 C6orf136 FGD3
KCTD12 ST3GAL2 WNK2 INSM1 NDUFB7 ANXA6 TMEM177 TMC5 GFM2 SRRT ZNF687 PXN CNOT11 TMEM89 SUN1 KCNC1 RBMX POGK PRDM14 PEX10 RO60 EXOC3L2 SNED1 CHD8 GSKIP
FITM1 SIX2 HECTD4 CEP72 ITCH THRAP3 CD300A MS4A1 BRMS1 SLC25A53 ROR2 PHACTR4 MTCH2 MDK INPP5E PATL1 DIDO1 PEPD PAPPA2 NUMB CBLB RUNX1T1 ZNF317 BANF1 KRT39
SYBU SDF2L1 NMNAT2 FRS2 SLC36A3 LHX1 CA5B ADCK2 LOC100507656 XKR7 HERPUD2 PLA2G2F RUNDC3B DEPDC5 KAT6A PYCR1 TJP2 FBXL18 EXPH5 ECHDC1 SRGAP2 ARHGDIB SIL1 HDAC8 SNAI2
VPS9D1 STRN3 TBX10 PON3 PTPN9 RIMS2 NFE2 ANKDD1B TMEM132A WDR82 GALNT13 KHNYN TEX13A PMM2 SPHK2 INCENP ZBTB46 MTUS1 RPS6KA1 MAN2A2 SYNE2 PEX13 TIMP4 XYLB NFIA
CRTC2 BDKRB1 PSCA TMC8 FERRY3 ANKRD53 GIT2 ODF2 PPP1R10 IL2RB TRIP13 ST8SIA2 OR4K1 SHANK3 CYTH3 SSC5D SPRY3 PTPRB RCAN3 CRHR1 LRRC18 ETV1 H1-0 ACKR1 EHD2
FOXD3 ATP2B3 ROBO4 BHLHA9 RASAL3 ANAPC11 KCNJ9 CRTC1 PCDHGA9 PLA2G5 UBASH3B ZBTB44 DAB1 SMOX TEX47 TNC RNF182 KY WSCD2 CDC42EP4 TLX3 LURAP1 CDH22 COMMD7 SLC25A19
ZIC2 HOPX SPMIP8 HTRA3 TOLLIP DGKD ZCCHC8 DEF8 GAREM2 ELOVL4 IGFALS SLC35C1 MMP25 C20orf173 OR4E2 ARFGAP1 MYBPC3 NFE2L3 PBK HBEGF CEP76 LRRTM3 RHOD MLLT6 DPF3
SYNDIG1 GDNF PLCH2 PTPRR SPATC1 NUP188 HIPK2 UNK PCDHGB4 PELP1 ERC1 RAB21 MRTFB ARK2N METRN GOLGA7B PLA2G2E LRRC20 GRIN2C TCERG1 SNAI1 FOXP3 PTPRZ1 SLC41A3 GLDC
ARHGAP26 ZNF322 ZBTB42 FOXA2 TEX261 TMEM145 KCNK4 BTG1 NFIC COL18A1 RGL3 POLE4 METAP2 SKI PHC3 SLC9A3 SELENON RFX4 EMC10 SLC6A1 DRC5 CNOT4 FABP2 CCNK TMEM230
CNTN6 APEX2 PLXDC1 FAM117A GFY MAX GPC6 ARHGAP33 SPATA31G1 SAXO2 SLC16A11 CCR8 ITGB1BP1 PLEKHD1 SLC66A2 ZC3H12B KLHL3 EEF1AKMT1 ATP2A3 DMRTC2 KCNT1 SLCO5A1 MYADM PBX2 GNG13
GRM4 DNAJC12 TATDN2 TSPAN11 PAN2 PARP6 ZNF717 GDF10 PTPRM RPRD2 SLC22A4 RRP1B ARAP1 RDH11 CAMKK2 STK11 PCP2 ZNF518A DMRTB1 ALS2 TRIOBP ELAVL3 STAC DAP DVL2
TEP1 BIRC2 ATXN7L1 PGGT1B MYPOP TMEM174 SHPRH MTSS1 INPP5B TNFSF12 TRIM3 CADM3 CNR1 VGLL3 GTF2H2 PLPP6 ZBTB22 CFL1 NAV2 HEPACAM FMOD OTOG MESP2 TEAD1 TRIM25
FAM107B UBL7 SFTPA1 PPM1D IMPDH1 CHN2 LFNG SLC12A3 RPP25L DUSP5 HOXB9 SLC25A16 LXN CEP126 STK36 PIGS PSORS1C2 CLCN1 TFF1 DAO GRIK2 PCDHAC2 POLR3GL AIFM3 TIGD5
EXOC2 EDNRB LRCH4 FAAP100 PCED1A FCGR1A TMEM41A TESK1 GRID2 CDC42EP1 THAP12 TLE3 LALBA ZDHHC14 PRDM16 SEC61A1 AP1AR HOMER3 IL16 TAFA3 CALB2 PAXBP1 SYT12 RAMP2 SNAPC4
KANK2 NHERF1 CDH15 RPRD1B DTX1 POLR1B PTPN2 SEBOX CDH18 SLC4A4 CXCL14 CERK VPS13B LIN7A CASQ2 SRI SAXO5 SAP130 SIKE1 LATS2 ICMT MTG2 PPP6R2 PHACTR3 TFIP11
NTN3 RLIG1 TMEM154 HPS4 PTAR1 TSPAN9 AMBN SUSD6 NABP2 KCNA10 CD248 NEUROD1 STK17B CNBP PIM1 ABLIM1 HTR5A CBLL1 PCDHGB7 PPP2R5B SSH2 HOXD1 A4GNT PRR29 HS3ST1
SNRK TTLL5 KRTAP13-2 KIT GDPD1 FAM107A SHOX2 GNAO1 GPR108 GARIN1B RFX1 KATNB1 PI16 ZNHIT6 ETV4 ATN1 RPGRIP1 BRPF1 ITGA3 INPP4A TRIML1 MS4A13 TMEM225 SYNE1 MST1R
CHD7 LGI4 CDK16 ZNF710 SYVN1 PIWIL4 BCL6 UBXN7 MCC TTLL3 CDKN1B RHBDF2 ATP6V0D2 DCUN1D5 USP36 SPTB MORC4 FKBP5 ITPRIPL2 LCAT TMEM91 TRIM29 PIGK SERINC2 EFHB
RIMS3 ATP4B CXCR3 PER2 ANKRD40 RNF19B LGR4 APPL2 PDX1 SIK2 SELENOS AIG1 PWWP2A SFXN5 SMG1 FOSL1 PRX TIPE2 PDP2 VWA5B1 SOX14 HCFC1R1 ATP13A3 TAF4B SLC1A6
PSPC1 RP1L1 THEM4 SCNN1B SRL KIF3B PSD3 CDK5R2 PCSK6 SMARCD1 AMELY TMEM37 FZD1 PKP3 MYOD1 C1orf21 KCNIP4 SPRYD7 PCDHGA4 MYBPC1 TTLL4 NECTIN1 CREG1 BMAL1 MLEC
PAK2 CALHM2 PTCHD4 DPP6 RPH3A EFR3A PDE5A CBLN1 MRPS25 RETREG3 ITFG2 PCDHGA5 HEY2 ZNF608 COX4I2 H4C16 TMEM243 AVEN AMER3 SMARCAL1 CBLN3 PRUNE2 SLC38A5 BRD2 HOXC5
ZNF316 SNRNP200 HTR1B RELN RNF181 NTN1 USP24 COX11 LHX5 KIRREL3 TMEM266 TMEM100 GPR63 ORAI3 IGLON5 HEATR5B SLC12A7 PPP1R14B ADAM2 SEC14L2 TMEM120A KCNK10 GM2A OPN3 KCNN3
HPCAL1 NKAIN1 PITPNM1 BATF2 AFF1 TOR3A DARS1 GID8 ETS1 CARD6 SLC13A2 PTPMT1 GGACT PLEKHO2 PRPF38B P2RX4 ACOT2 PAQR6 FOXK2 PPP1R17 CHERP EMC7 NRTN STK35 TSLIG3A
SCNN1A BCAR1 DIPK1B JARID2 AADACL4 NUFIP2 GOLPH3 IGF2BP2 ARHGAP5 AKT2 FOXP4 PLAG1 COL5A1 TMEM59L PAX2 SCRN1 ADAM11 TMEM151B CDIN1 DGKZ KCNK13 PDCL SERPINB9 ARAP2 DUSP10
SPOP GRXCR2 A2M BOC KCNIP1 TCOF1 BARHL2 RALY TCF20 NKAIN4 SLC40A1 DIPK2A SLCO4A1 B3GALNT2 ANKRD52 ARHGEF37 MMP24 PDHX ACER1 PTGER4 KNDC1 TPST2 SPIN4 ZNF219 DPY19L3
NPAS3 SLC25A18 ZNF488 NEUROD2 PHLDB1 LCOR YKT6 MSANTD4 ACSBG1 NAT8B RTEL1 SH2D1B TP53I11 RAB43 PPM1B PCDHGB2 ZFP36L1 KITLG KRT4 CCL13 VASN SLC1A3 ZDHHC6 CTDSP1 HSPA14
MTCL1 SHH TBCCD1 MARCHF4 KRT27 CYP4F12 SESTD1 C15orf61 PRKG1 PCBP4 POLR3K CNTFR ESAM FNBP1 GOPC TRPC3 TAS2R40 MPP3 C12orf42 FZD7 SCNM1 UBTF PSEN2 HSD11B1 ECM2
HES3 RXYLT1 HTRA1 SCYL2 TEX2 EPB41L1 ASTN2 PDE9A ZNF583 CCDC171 ZNF473 NT5M EIF2AK2 TKT MAPKAPK2 ERRFI1 B3GNT5 MTUS2 GKN1 VIM RNH1 TRIL PTPN21 LAPTM4B CLCA4
GCKR POU2F1 ZFAND5 MEX3D KMT2A DDX31 MEGF10 TFAP2B EFEMP2 LRRFIP1 TMC7 PNPLA3 TSSK1B TMEM47 NUP107 C8A SETD2 GALR3 RAB3D INTS11 ZNF560 IRF5 UNC5C SGMS1 OPRD1
DKK4 QRFP PSD2 TRAF3IP3 VSIG4 SLC35D1 POU5F1 FBXO24 FAR2 LYPLA2 LHPP RGMA ARHGAP31 APH1B LRIG1 PCDHGA1 HNRNPLL ZFP90 CYP27A1 MIF ARL11 SOS1 PIEZO1 SPHKAP MS4A3
ZRANB1 PALM SVIL SLC6A17 CDK6 RSPH6A BRD9 RHBDD1 SPTY2D1 LIN28A ABCG1 SIRPA RHBDL3 PRAG1 SAT1 TBX4 SCGB1A1 CUL3 CIC SH2D4B DBP PTGER3 ADPRHL1 MYL1 NWD1
FOXI2 PCDHGB6 RPS6KA5 RBM20 CLEC11A STMN2 MRPL49 C14orf39 SLC9A5 KCTD2 POMC WDR76 STRIP2 AGFG2 VMAC PLTP GOLGA1 ADAMTS4 CLDND1 PLA2G7 RAB4A JMJD1C NR1I2 ZNF346 ASIC1
GPR37L1 SMC3 ZC3H4 IRF2BP1 YIF1B PROK2 TM6SF1 GDF11 PCGF1 MAPK3 CD200R1L CRTAM EPHA2 TOMM40 FOXH1 GATA4 NREP DGKK KDM6A SYTL3 PCSK4 H2BC7 IER3 ZCCHC4 USP34
CCDC137 IFNGR2 PHC2 FGF7 DGKG ASRGL1 NLRP10 SLC6A6 KLF3 SH3GL2 MAZ EPHX3 MPEG1 ST8SIA6 CKAP4 CLDN5 MRC2 PREX2 TMEM204 FIZ1 SALL2 SLC20A2 PRR15 ACR PTPN22
HSF1 TMT1B RORA CDK5RAP2 SOBP PROKR1 CGRRF1 VPS36 HIPK3 POLE2 HCN4 SYNPO LMX1B YPEL2 RYR1 COL4A5 CTHRC1 TOMM40L MIA3 SEPTIN2 ZIC1 LINGO3 ADGRE5 FAM78B EBF1
KCTD21 JAGN1 GSTM5 TXLNB RGS8 GLI1 CEP295NL ATP13A4 PAX9 ABHD3 RMDN3 MAPK13 LGR5 ARHGEF19 TYRP1 ST8SIA5 SH3GL1 ATL2 COL7A1 IL25 ELMOD3 CIRSR STXBP5L OR4D5 OR1N2
PGPEP1 WIZ DEGS1 ARHGEF26 RPA3 GPD1 CORO2B GJD4 PIK3R3 ISY1-RAB43 BICRA HBP1 GNAQ PLXNB2 FHAD1 HHEX EXOC6B DCAF4 PRSS57 USP28 POU2AF2 ZHX2 EVA1C JUP SLC35D4
ILDR1 RAPGEF4 TOM1L1 FURIN RAB5B HHATL TGIF2 DYRK1A ITGAL PAN3 VEGFA MYO10 CCPG1 ANG SMC1B KHSRP PAX6 WHRN MYORG WASF3 MSN MDFI DHRS4 FAM161A AMBRA1
UNC119B HERC3 TIE1 THAP2 GCM1 VPS26B APAF1 ARRB1 ARMH4 THSD7A HIPK1 BEAN1 ADISSP RAD21 TLL1 RADIL EPS8L1 ELOF1 INPP1 SHISA6 ENDOV TRIR HK2 PCDHGA10 CDC42BPA
PHTF2 TSPAN4 NAALADL2 G6PD ADAMTSL1 PSIP1 GPAM NPR1 MYADML2 KCNA6 PCDHGA7 ZFYVE26 LGR6 TCF4 TMEM109 SH2B1 ZMAT3 TSPAN14 AQP4 CYB5D2 IDE MPIG6B SACK1A BUD13 TMEM69
PRM3 ZNF445 TIAM1 ITGA6 FAHD1 CTBP2 ETV6 NMNAT1 FAM91A1 TNFRSF13B DCK H2AZ2 TEN1 NYAP2 GALE LY86 IFTAP KRT26 KBTBD11 ZNF521 LAMTOR3 RASA3 IPO5 SLC26A9 ARHGAP20
SLC19A1 DBI TSPAN31 LY6G6C CD37 SCX HELZ INSM2 ACAT1 GRIA4 KIF16B SRCAP TMTC1 COL1A2 COL9A1 NHSL1 CYB561A3 MNT TRIO TSPAN15 ANKRD22 CHST4 ARFRP1 GPR180 EN2
SEPTIN3 MAD2L1BP ZNF787 TMEM108 TOB1 RPS6KB2 NCOA1 ABTB1 ZNF526 PLA2G2D NFIX MIER3 ZKSCAN8 BNIP5 DCTN1 GRB7 MID1IP1 PP2D1 CPSF7 SEC31B DNMT1 PCNX4 GATA2 RHOBTB3 BCAR3
C16orf95 NEURL1 SNAPC3 KRABD3 JPH4 MCEE FSD2 U2SURP SCN2B DHX33 INIP PUM2 GATAD2A SUV39H2 LKAAEAR1 DOCK9 SH3RF2 TAS2R14 LPAR2 SPMIP3 PPFIA1 LRCH1 ZNF598 MRPL9 USP27X
DDX4 GOLT1A RASGRP4 TMBIM1 CABLES1 WASF2 MICAL3 E2F2 PARP1 INPP5A NR1D1 UEVLD STX1B IL9R PSTPIP1 RBL2 RBM8A RNF112 HMG20B ILF2 C18orf32 ALKBH4 PCDHGB1 ATXN7 PLA2G4D
CAMK2B TLCD3B EPN3 CRKL TREH FGF6 TMX3 PHKG1 GATA3 NCOA2 H2BC10 DDX60 ISG20 ATF7IP COX6B2 LRP8 MAMDC2 ZNF775 VPS33A TST TMEM135 E2F7 SNRNP40 RPUSD4 ANKLE2
NCK1 RCOR2 C1QTNF12 DGCR2 DDX5 ZNF865 CYTL1 DNAJC3 MRGPRF NTM FOXK1 NAAA PACSIN3 PHACTR2 PRSS33 CATSPER1 CCDC92 CDH5 OAS2 PPP1R16B TNFRSF1A RAF1 XKR8 POU3F4 COL5A3
NEK2 PIEZO2 LIMD1 MSI1 ADAMTS12 CALU CA7 GRM1 PTPN13 DAB2IP FSTL4 MFAP3L IBTK MLLT1 DIRAS2 CCDC88A PRRG1 MEPE FBXO42 MAPKAPK3 DNAL4 ASGR1 AAAS HORMAD2 CCDC28B
TMEM171 CSNK2A2 CXCR5 COL27A1 GNB5 SPATA46 HEYL IFFO1 SPATA3 NIPAL4 TBC1D4 NCOR1 INTS6 TADA2A UBE2G1 WNT4 MS4A2 OR9A2 CSDC2 ESRP2 CDC20 SPATA13 ZIC5 SP110 DTNA
IER3IP1 PHF8 CYP26B1 RHPN2 KMT2C LMBR1L NUP153 EIF1AX AUTS2 SDC3 GJC3 DLL4 ROCK1 KCND3 GZMH USP49 PRDX6 SLC7A10 SPSB1 PPP4R4 SDR9C7 USP6NL TMEM71 SFRP5 UPK2
BZW2 VARS2 SEL1L TESC ACAP3 GLI2 PHF2 RBM15B AP2A1 BSND KHDC4 MOB4 SMARCC2 CAPN10 RNF8 XRCC1 RICTOR RGS3 LYG2 PROP1 LRRC32 DPY19L2 ANGPTL6 SOAT1 FEZF2
ZBTB7B RAPGEFL1 PHYHIP LUZP2 HOXC13 BTBD3 DDX51 SYNDIG1L CHST10 CD14 ORAI2 THG1L ALX4 ID2 CREB3L4 HCRTR2 FLT3 TXNL4B MANSC4 LPCAT3 PPARGC1B GABRA6 ADCY4 ZBTB5 UPK1A
IL24 GDF2 SPMIP10 MREG SLC16A6 DHRS3 FAM124B DRG2 C1orf74 CYP4A22 USPL1 MTM1 OSTN PAX3 RASSF3 TAS2R39 RAD17 SOWAHB DDIT3 BFAR EYA3 UBXN11 FAM78A NDP FAM135B
CHRND LRRC39 KMT5A PIP5K1B CABP5 TKTL1 RTL4 AHR SLC13A4 FOXI1 COA5 PREX1 DDX6 FCSK BMPR1A GUCA1B ZCCHC24 IL17RD SRRM4 P2RY13 ZDHHC13 MAGEB1 NME3 PPP2R2C ZAN
GBF1 MED27 DHRS7 FGF8 SULT1C3 PIGA PCDHGB5 FOXD4 VPS37D TOB2 SUMO2 KCTD18 MCAM BCL7C NOTCH3 CABP4 NUP62 MPV17L2 RMND5A HNRNPU C8orf76 SLC34A1 URB2 ZFC3H1 NGRN
CFLAR CES3 IGF1R AGAP3 GALNT6 KCNE3 CFAP300 CHML

Low expression (168):
ST3GAL1, MOSPD3, CACNA2D1, ALDH1B1, TMEM150A, CAMKK1, SPDEF, MYOT, TRO, UCHL1, LRP3, GSTM3, RSAD1, CASP4, TBC1D14, PCDH11X, ALK, CWH43, RERG, SIPA1L2, ANKRD28, GJB3, DUSP19, EEF1B2, FCF1,
KCNB2, TMEFF1, GIMAP8, FBXO25, SNCA, PLA2G6, ACP7, OBI1, CHURC1, CFAP20DC, GALNTL6, OPRL1, HDAC5, PLD3, HIRIP3, ERAP1, BLVRA, NETO1, ZFP64, ARMCX2, ANKRD61, PPIA, MATK, CEP128, CDC25B,
KDM4C, FANCL, NECAB2, BIN1, ADCK1, B3GALNT1, MYCBP2, NPHP1, COL24A1, FRAT1, CLCF1, ARVCF, ATP5MF, BPIFB3, DCSTAMP, CRTAC1, HK1, PRELID1, OLFM2, FHL5, ATP8B2, OR13C8, IL1RN, SEMA6A, MARCKSL1,
GJB4, TRA2B, ADAM30, ECSCR, ADH5, SAMD5, ZNF226, CARTPT, KEAP1, C8orf34, ANKRD6, SEC24D, CHD5, DBNL, CPA4, EXOSC5, FCHO2, GMPR, PTPRN, PSMA7, SNAPC1, CUL5, RDX, KCNA4, ZNF106,
LY6H, ERH, BRINP3, GFRA3, VSNL1, RCN1, METTL27, DYNLL1, MGAT4C, RAP2C, AKT1, AFG1L, TP53, PI4KA, LSS, NFKB2, NDUFB9, FGF16, RGS4, WRNIP1, FSTL5, CARMIL3, RASAL1, DMTN, PLXNA1,
PTGS1, EIF3D, FAM3C, STXBP6, RPL27A, TRPM6, THAP4, SLC25A51, TCEA2, PCSK2, ATG5, DYRK2, EP400, GBP5, ARF5, MAPK8IP3, OPN1LW, CACNB3, TOX3, CCDC124, RPAP3, TGFBR1, PDS5B, NSUN3, CAPN6,
SART3, FLOT2, HSF4, CACNA1H, NKAPD1, MRM3, ZNF76, SHOC2, CREG2, SLIT3, IGDCC3, LTA4H, CORO2A, IFT74, TCTN3, DCT, RPL8, MST1
